Organism: Homo sapiens
Source: miEAA, NPInter mature

microRNAs (9):
- hsa-miR-133b
- hsa-miR-136-3p
- hsa-miR-188-3p
- hsa-miR-217-5p
- hsa-miR-27b-3p
- hsa-miR-346
- hsa-miR-376a-3p
- hsa-miR-376b-3p
- hsa-miR-6866-3p

microRNA set: EIF4EBP1
